kinocilium
Xenopus laevis, Gene Ontology annotations

A nonmotile primary cilium that is found at the apical surface of auditory receptor cells. The kinocilium is surrounded by actin-based stereocilia.

Identifier: GO:0060091
Parent terms: is a neuron projection; is a 9+2 non-motile cilium; part of stereocilium bundle; part of organelle
Aspect: cellular component
Evidence codes: IEA electronic annotation

Genes annotated directly: located in, IEA (7):
- cdc14a.S (cell division cycle 14A S homeolog)
- dcdc2.L (doublecortin domain containing 2 L homeolog)
- rsph9.L (radial spoke head 9 homolog L homeolog)
- cdc14b.S (cell division cycle 14B S homeolog)
- dcdc2.S (doublecortin domain containing 2 S homeolog)
- cdc14a.L (cell division cycle 14A L homeolog)
- cdc14b.L (cell division cycle 14B L homeolog)
